Relations of Homo sapiens FKBP4 in MSigDB transcription factor motif sets, through Pathway Commons

FKBP4 has its expression controlled by AR; ESR1; HSF1; HSF2; MAZ; SP1.